Gene list: nuclear inclusion body
Species: Homo sapiens
Database: Harmonizome dataset GO Cellular Component Annotations 2023
Description: An intranuclear focus at which aggregated proteins have been sequestered. (Gene Ontology, GO_0042405)
Link: http://amigo.geneontology.org/amigo/term/GO:0042405
Set type: cellular component
Association: gene-cellular component associations from curated gene annotations
Measurement: association by literature curation

Genes (11):
- ATXN1 (ataxin 1)
- ATXN3 (ataxin 3)
- NBN (nibrin)
- NUP153 (nucleoporin 153)
- NUP98 (nucleoporin 98 and 96 precursor)
- PABPN1 (poly(A) binding protein nuclear 1)
- RAD18 (RAD18 E3 ubiquitin protein ligase)
- RANBP2 (RAN binding protein 2)
- SLF1 (SMC5/6 complex localization factor 1)
- STUB1 (STIP1 homology and U-box containing protein 1)
- TPR (translocated promoter region, nuclear basket protein)
